Organism: Homo sapiens
Source: Harmonizome dataset GeneSigDB Published Gene Signatures
Set type: PubMedID
Association: gene-PubMedID associations by PubMedID of publication reporting gene signature
Measurement: association by data aggregation

Genes (13):
CDKN2A, TIMP1, CASP9, TNF, NFKB1, EGFR, BAX, NME4, IFNA1, CDH1, CD44, CDC25A, CFLAR

Gene list: 15692763-Table1
Study: PMID:15692763
Link: http://genesigdb.org/genesigdb/signaturedetail.jsp?signatureId=15692763-Table1
